Organism: Caenorhabditis elegans
Source: Alliance of Genome Resources disease annotations
Evidence codes: IEA electronic annotation

Associated genes (4):
- K03B8.6 (uncharacterized protein): marker via orthology, IEA based on MMP9 (Hsa)
- sax-3 (Protein sax-3): marker via orthology, IEA based on ROBO1 (Hsa)
- slt-1 (Slit homolog 1 protein): marker via orthology, IEA based on SLIT2 (Hsa)
- sta-1 (Signal transducer and activator of transcription 1): implicated via orthology, IEA based on STAT4 (Hsa)

Further genes annotated to more specific terms (12):
aars-2, daf-12, gst-10, gst-23, nhr-48, scav-1, scav-2, scav-3, scav-4, scav-5, scav-6, W01C8.5

Disease: polymyositis
A myositis that is characterized by muscle weakness affecting both sides of your body.
Identifier: DOID:0080745
Synonyms: idiopathic polymyositis; Multiple Myositis; Myositides, Multiple; polymyositides; polymyositis ossificans
Parent terms: is a autoimmune disease of musculoskeletal system; is a primary immunodeficiency disease; is a myositis
Child terms with annotated genes: dermatomyositis (16)
